Compounds and their targets, DrugCentral
Organism: Homo sapiens

ziconotide: CACNA1B (blocker; mechanism of action; ion channel)
lomerizine: CACNA1B (pIC50 5.61; ion channel)
clevidipine: CACNA1C (blocker; mechanism of action; ion channel); CACNA1D (blocker; mechanism of action; ion channel)
endralazine: CACNA1C (ion channel)
cadralazine: CACNA1C (ion channel); MPO (pIC50 5.301; enzyme)
(S)-nicardipine: CACNA1D (blocker; mechanism of action; ion channel); CACNA1C (blocker; mechanism of action; ion channel)
aranidipine: CACNA1D (blocker; mechanism of action; ion channel); CACNA1C (blocker; mechanism of action; ion channel)
azelnidipine: CACNA1D (blocker; mechanism of action; ion channel); CACNA1C (blocker; mechanism of action; ion channel)
barnidipine: CACNA1D (blocker; mechanism of action; ion channel); CACNA1C (blocker; mechanism of action; ion channel)
cilnidipine: CACNA1D (blocker; mechanism of action; ion channel); CACNA1C (blocker; mechanism of action; ion channel)
manidipine: CACNA1D (blocker; mechanism of action; ion channel); CACNA1C (blocker; mechanism of action; ion channel)
levamlodipine: CACNA1D (blocker; mechanism of action; ion channel); CACNA1C (blocker; mechanism of action; ion channel)
lercanidipine: CACNA1D (blocker; mechanism of action; ion channel); CACNA1C (blocker; mechanism of action; ion channel)
ethosuximide: CACNA1G (blocker; mechanism of action; ion channel)
trimethadione: CACNA1G (blocker; mechanism of action; ion channel)
methsuximide: CACNA1G (blocker; mechanism of action; ion channel); CACNA1H (blocker; mechanism of action; ion channel); CACNA1I (blocker; mechanism of action; ion channel)
paramethadione: CACNA1G (blocker; mechanism of action; ion channel); CACNA1H (blocker; mechanism of action; ion channel); CACNA1I (blocker; mechanism of action; ion channel)
phensuximide: CACNA1G (blocker; mechanism of action; ion channel); CACNA1H (blocker; mechanism of action; ion channel); CACNA1I (blocker; mechanism of action; ion channel)
efonidipine: CACNA1H (blocker; pIC50 6.621; ion channel); CACNA1D (blocker; mechanism of action; ion channel); CACNA1C (blocker; mechanism of action; ion channel)
benidipine: CACNA1H (blocker; pIC50 6.843; ion channel); CACNA1D (blocker; mechanism of action; pIC50 5.31; ion channel); CACNA1C (blocker; mechanism of action; pIC50 5.31; ion channel)
gabapentin enacarbil: CACNA2D1 (modulator; mechanism of action; ion channel); CACNA2D2 (modulator; mechanism of action; ion channel)
nilvadipine: CACNG1 (ion channel); CACNA1C (ion channel); CACNA1D (ion channel)
fremanezumab: CALCA (antibody binding; mechanism of action; pKd 10.3; gpcr)
galcanezumab: CALCA (antibody binding; mechanism of action; pKd 8.7; gpcr)
eptinezumab: CALCA (binding agent; mechanism of action; pKd 10.82; gpcr); CALCB (binding agent; mechanism of action; pKd 10.24; gpcr)
ubrogepant: CALCRL (antagonist; mechanism of action; pKi 10.2; gpcr)
rimegepant: CALCRL (antagonist; mechanism of action; pKi 10.56; gpcr)
cetylpyridinium: CASP2 (pEC50 4.68; enzyme)
diacerein: CASP3 (pEC50 5.1; enzyme); CASP7 (pEC50 4.83; enzyme); NAAA (pIC50 6.16; enzyme)
etelcalcetide: CASR (agonist; mechanism of action; pEC50 4.6; gpcr)
evocalcet: CASR (agonist; mechanism of action; pEC50 7.032; gpcr)
tryptophan: CASR (allosteric modulator; pKd 4.4; gpcr); MPO (pIC50 5.65; enzyme); GPR139 (agonist; pIC50 4.59; gpcr)
triclosan: CBR1 (pKi 7.22; enzyme); HSPA5 (pIC50 4; unclassified)
ceruletide: CCKAR (agonist; mechanism of action; gpcr)
pancreozymin: CCKAR (pEC50 10; gpcr); CCKBR (agonist; pIC50 8.8; gpcr)
loxiglumide: CCKAR (pIC50 6.71; gpcr)
dexloxiglumide: CCKAR (pIC50 6.886; gpcr)
sincalide: CCKAR (pKi 9.55; gpcr); CCKBR (pKi 9.55; gpcr)
proglumide: CCKBR (antagonist; mechanism of action; gpcr)
pentagastrin: CCKBR (pKi 7.84; gpcr)
